Organism: Rattus norvegicus
Source: Rat Genome Database disease ontology annotations
Evidence codes: ISO sequence orthology

Genes annotated directly (2):
- Kif5a (kinesin family member 5A): ISO from ClinVar PMID:25741868
- Tbk1 (TANK-binding kinase 1): ISO from OMIM; ISO from ClinVar PMID:16199547

Disease: frontotemporal dementia and/or amyotrophic lateral sclerosis 4
An amyotrophic lateral sclerosis that has material basis in mutation in the TBK1 gene on chromosome 12q14.
Identifier: DOID:0110069
Synonyms: FTDALS4
Parent terms: is a genetic disease; is a Frontotemporal Dementia and/or Amyotrophic Lateral Sclerosis
